lymphocytic
Homo sapiens, Harmonizome dataset GeneRIF Biological Term Annotations

Set type: biological term
Association: gene-biological term associations from literature-supported statements describing functions of genes
Measurement: association by literature curation

Genes (393):
CD86, DNMT3B, KCNRG, CD69, STAT3, FCGR2A, POU2AF1, CR2, LEPQTL1, GSR, IL21, MCL1, AKT1, IGHV3-21, DLC1, VEGFA, DKK1, PECAM1, CYBA, RAC1, HOXC4, SH2D1A, PLD1, PYY, CXCR3,
CD48, EFNA4, DLEU2, CCL21, LEF1, PDIA6, CHEK2, IGHD3-3, CD180, IGK, IGES, CDK4, XAF1, ITGB1, ROR1, HSPA1A, PLAG1, HMGB1, S1PR1, FCGR3A, PDE4A, RHOH, IGHD, BIRC2, AIFM1,
SLIT2, ANG, CD79B, ZAP70, ATG5, CRY1, IL2RA, FLT1, HSPA5, MME, ARNT, PREP, PDE4D, H2AX, CD160, NCAM1, INPP5D, TIGAR, TIAM1, FAS, TNFAIP3, FMNL1, RETN, IL24, BAX,
ACD, ESR1, DPP7, CDKN1A, TLR9, TLX3, SLAMF1, TNFSF13B, AURKA, TRD, JUNB, FCRL5, CXCL9, TNFSF11, BIRC5, NOTCH1, MIR128-2, MYC, CD79A, NFE2L2, WASF1, ANPEP, IFNGR1, FASLG, CCL22,
CXCL12, NT5E, CDKN2B, MEFV, PTGER4, TP73, MDM2, CD80, CDKN2A, CD74, CD37, TNF, DDX3X, LDOC1, DAPK1, IGHM, STAT6, ESR2, FCRL2, GATA1, AMFR, RELA, CCR7, LYN, REL,
GNB3, IL23A, GNAS, MIR34A, MS4A1, TBX21, KRT1, IL4R, ABCG2, TP53, RCBTB1, TAC1, MZB1, B2M, STAT1, PIK3CA, CD70, BTG4, BRAF, MALT1, MIR34C, SET, FLT3, JAK2, MIR222,
CD4, CXCL11, CD38, MIR708, GNLY, ARSD, DPP4, PTPRO, PAX5, MIR223, BIRC3, SSBP2, FBXW7, TLX1, SYK, MMP9, TP63, KLRG1, CAV1, UGT1A1, SLC28A1, NOTCH2, CCL5, PLCG2, HLA-DPB1,
IL9, HLA-A, TOP2A, HSP90AA1, BMI1, GRB7, FOXO3, ULBP2, PDPN, ATM, DAG1, CXCL8, IFNG, TINF2, DGKZ, BCL2L11, CYP2B6, EPHA2, POT1, MIR221, TXNIP, CCL1, BCL2A1, IGL, SPI1,
MYB, BAG3, HGF, CD19, ABCB1, TLR4, CD1C, MIR155, ERBB2, CD14, FOXP1, MIR21, BCL2L1, ARL11, CCDC50, FCRL3, HLA-G, SAMHD1, PIK3CG, IL2, FCER2, FGFR3, BCL3, IL4, TERF2,
CCL18, ENTPD1, HSPB1, FGF2, CXCR4, SI, SHC1, CCL4, TRG, PDE4B, LYZ, TLR7, IL1B, CSNK2B, SLC29A2, NRP1, CTLA4, TERF2IP, MIR125B1, CYSLTR1, CRYZ, NOS2, SEMG1, TERF1, TGFB1,
HCLS1, MIF, IL10, MDM4, CCR5, RELB, PDCD1LG2, STAT5B, PPARA, CD40LG, MIR34B, MTHFR, ZFP36L1, PRDM1, DPP8, MIR9-3, BCL2, SLC22A8, FLT4, HOXA4, CXCR5, EPO, TBX19, PRELP, PTEN,
CSF2RA, NFKB1, EIF2AK2, MIR17HG, FES, MIR29C, MADD, CD274, CD8A, PIK3CD, CX3CL1, BCL11A, XRCC1, SKI, IL18, CLLU1, CD1D, CYP1B1, PRKCB, TNFSF13, SEPTIN4, CD2, PHLPP1, E2F1, TNFRSF13C,
IRF8, RB1, PRKCD, YY1, CD44, MLH1, E2F7, CHGA, PDCD1, MET, WWC1, ARF1, PTGS2, MIR29B2, MKI67, CXCL13, MICA, TWIST2, XPO1, BTK, GSTM1, IL22, ITGA4, IL17A, PDE7B,
CCND1, CCL2, TCL1A, PTPRC, CD40, PSMA3, MUC16, DMD, MICB, P2RX7, HTRA2, TNFSF10, SF3B1, CYLD, GSTT1, UGT2B17, CCL3, CD83, TERT, CD200, CD5, TNFRSF10A, TFRC, PDE3B, IL21R,
CCR8, SDC1, IGH, BBC3, MIR181B1, LPL, DLEU1, DEK, IL6, KIR3DL1, FMOD, SEPTIN10, COL18A1, CD247, FCRL1, AICDA, CXCL10, ADAM28, FAT1, HOXC6, HLA-DRB1, MTDH, BCL10, MYD88, MIR29B1,
IRF4, PER2, DGKA, FCMR, TNFRSF11A, CSNK2A1, BCL2L12, CDKN1B, IGHV3-7, MIR16-1, CX3CR1, GSTP1, ANGPT2, HLA-DQB1, FCRL4, DPP9, MIR15A, PEG10
